Organism: Homo sapiens
Source: ChEA3 tissue library, colon
Content: genes co-expressed with the factor in samples of this tissue

Co-expressed genes (300):
FAM53B, N4BP1, RXRA, PTPRJ, WDR37, SAP30L, MBP, CTDSP2, EIF4E3, HECA, MARCHF8, HLA-A, TADA2B, CCDC88C, PSD4, DNAJC5, BTN3A1, NADK, IL6R, EEIG1, STIM1, RPS6KA1, SUN2, PLCL2, LRP10,
BTN3A3, AGPAT3, RNPEPL1, PTK2B, EDEM1, ZNF592, ARHGEF11, MSL1, ELF4, PRKCD, ZBTB18, UBN1, ATXN7L3, ANKRD13A, RNF19B, STK24, MAP3K5, ARPC5, MXD1, PSAP, RAB11FIP4, PITPNM1, RETREG2, CSK, SLC35E2B,
RNF149, HLA-E, JAK1, AGO4, IFNGR2, ITM2B, TINF2, KLF3, CCNG2, C6orf62, VSIR, STAT5B, MYO9B, DENND1C, FOXO4, TATDN2, HLA-C, BTK, KDM2A, ATP2A3, CDC42SE1, ERGIC1, PPP2R5A, WDTC1, WBP1L,
ATP6V1B2, FAM8A1, LFNG, IRF2, GRAMD4, EGLN1, KHNYN, IKZF1, EVI2B, SEMA4D, SUSD6, TMSB4X, DBNL, PLXNC1, LDLRAP1, VPS26B, RALB, PRKCB, CAB39, DOCK8, EFCAB14, P2RY8, CCNDBP1, STK38, TRIM25,
MXD4, TNFRSF1B, LYN, RAB5B, CTSS, IL13RA1, VOPP1, ADD1, RAB43, SASH3, ANXA11, DNM2, TAPT1, ITPK1, PGAP6, KAT2B, HLA-B, PSEN1, RGP1, KLHL36, NCOA4, PIK3C2B, ARHGAP30, DOCK2, LCP1,
CD53, ETS1, APAF1, ILRUN, FURIN, MADD, SIDT2, TRBV7-9, SLC35D1, GNAQ, ARF6, ZDHHC7, ARPC4, DCAF11, UBR2, ZNF740, RAB37, EHBP1L1, IFNAR2, TRBC2, DGKD, AP5B1, TRAV12-1, MAPKAPK2, PPM1A,
IL4R, RASAL3, ZDHHC3, TMEM248, HCLS1, STK10, SOS2, SARAF, CYBB, KIF21B, FYB1, PIK3IP1, EFHD2, BCL11B, PREX1, STAT3, ITGAL, CTD-2207O23.3, EIF4EBP2, SSH2, TRAPPC10, TXNIP, RASA2, CTBP1, PLEKHO2,
TRAC, LAPTM5, ZNF710, TRBC1, EVI2A, UBE2J1, AKNA, HIPK1, WASF2, FAM120A, KRCC1, CLSTN1, CDC42SE2, TRAV8-4, TBXAS1, SMPD3, TRAV5, ARHGAP45, PPP6R2, WDR1, PLCB2, SLC44A2, TEP1, RIPK1, RP11-686D22.10,
HLA-DRB1, GFI1, ARHGAP27, ERAP1, CANT1, TYK2, SAMD9L, PTPRC, ZDHHC18, TAP2, TTC31, TRANK1, SEC24C, CAPN15, MFSD6, RAB11FIP1, TBC1D10C, FMNL1, FAM78A, PHF2, NCOA1, ENTPD4, KIAA0232, CD40LG, RNF10,
GRK2, UBXN6, TNIP1, PCGF5, TRGC1, PLEKHB2, PPM1B, EPSTI1, IGF2R, IL7R, TLR8, SP1, ADAR, DGKA, GPSM3, TGOLN2, SBF1, PIK3AP1, IL2RB, SLC9A8, ARHGEF2, RP11-1094M14.8, RAF1, SEPTIN9, PAFAH1B1,
CMPK2, VAV1, ADAM8, NCF1B, GNA11, PCDH1, STK17B, MAPK14, CORO1A, HCK, CDKN1B, TRAV21, TRGC2, AKAP17A, TRBV4-1, CAP1, S1PR4, MLLT6, PPTC7, RASGRP1, PAQR8, SEMA4B, PIK3CD, PARP12, CAT,
CHST2, TRAT1, TMEM250, PPM1M, PTP4A2, GBP2, RIPOR2, BICRAL, GNPTAB, APBB1IP, MAPK13, JOSD1, MGAT4B, LITAF, CMTM4, LPIN2, UBL3, NCF2, TRAV8-1, MOB3A, CD48, SNX9, ARFGAP3, CREBL2, CERKL

Transcription factor: KLF13 (KLF transcription factor 13)
